Organism: Homo sapiens
Source: DGIdb

Targets (4):
- CYP2D6 (cytochrome P450 family 2 subfamily D member 6 (gene/pseudogene)): DTC
- XK (X-linked Kx blood group antigen, Kell and VPS13A binding protein): TTD
- SCN10A (sodium voltage-gated channel alpha subunit 10): TEND, TdgClinicalTrial
- CYP1A2 (cytochrome P450 family 1 subfamily A member 2): DTC

Compound: BENOXINATE
